Transcription factor: ZNF17 (zinc finger protein 17)
Species: Homo sapiens
Database: ChEA3 tissue library, cervix
Content: genes co-expressed with the factor in samples of this tissue

Co-expressed genes (300):
ZNF543, TFDP2, IRAK1BP1, KANSL1L, TRIM37, CALM2P2, NEK4, SEPTIN14, FNBP1P1, DYNC2LI1, GDPD1, NUP42, ZNF552, AC004076.7, ZNF440, IDI2, PLA2G12A, SEPTIN7P2, UGT1A1, METTL2B, RP11-153M7.3, DNM1P46, DMGDH, GPR4, AL354828.2,
BEST3, SUCLG2P4, FANCD2OS, WFDC11, COL28A1, LGALS14, AC138517.6, ZNF782, BCAS3, UGT2A1, CATSPER2, PRORY, KNG1, LRRC43, HAVCR1, MRO, CTD-2349B8.1, SNX18P12, AC068044.1, FAM197Y2, GNRHR2, RBMXP2, AC006486.9, MCHR2, P2RX2,
RP11-417N10.5, CH17-125A10.1, GLYATL2, CCDC60, AC126365.1, KRTAP5-4, MYH13, SPTSSB, ZIC4, OR7E21P, SNX18P14, MYH4, SLC39A5, RP11-262D11.2, EXD1, RAC1P4, NOXO1, KRT8P24, ATP12A, ABCC13, RP1-140J1.4, NRL, GFRA1, KRT18P51, HNRNPABP1,
ZNF8, HNRNPA1P43, PPIAP13, DSCAM, ZNF432, RASL10A, DFFA, RP11-805F19.4, LRRC37A5P, CEP57L1, RP11-74M13.4, TEKT3, AIRIM, EEF1A1P5, SRP72P2, CLUL1, GPR143, RAMP3, ZFP2, BHMT, GOLGA2P9, NRROS, CCDC144NL, COX18, C12orf60,
TUBA5P, NBEAP1, PMCHL2, RGS11, C1orf50, RP11-542C16.2, FAM180A, PDE1B, PCDHB16, TAF8, NSG1, TTLL10, TSPAN19, LAMB4, SUDS3, LRRTM4, RELN, HERC2P5, ZNF587, NOTO, SUN3, PLEKHB1, GDF5-AS1, AC098614.2, HERC2P8,
PPP1R14BP2, BDKRB1, ZNF3, DCAF16, POLN, DTNA, MAGEB10, POU5F1B, PCP4, GRAMD1C, CYCSP35, GRAMD4P3, AC145141.1, COQ6, RPL12P42, LLNLF-173C4.1, SKA2P1, FREM2, RP11-553P9.1, TMC1, DCC, GSG1, INSL3, RP11-756P10.3, GFRAL,
BCAS4, KANK3, AC008072.1, TMEM67, NPM1P27, IQCN, COL9A1, TMEM86A, PDE6A, CTC-429P9.4, RP11-457M11.6, ZNF487, ILDR1, SAR1B, RP4-673D20.3, L2HGDH, SHANK2, CLCN3P1, MBD5, GP2, ZNF561, IFT22, TMEM106B, EPHA10, KRT8P18,
KCNMB2, CTC-559E9.6, KRT8P11, TLR7, INTS2, TADA2B, HTN1, ZNF519, RMDN1, PPM1D, ZNF264, ZNF250, CELP, PLPPR3, ZNF418, LRMDA, CLN8, TARS3, C4orf36, RPS11P6, HMGN2P3, OTUD6A, PANK1, SLC19A3, POLG2,
CTB-50L17.14, SNX29P2, NAP1L1P1, CPAMD8, ILKAP, UBAP1L, ZNF107, ZNF83, ZNF365, ZSCAN12, AC008132.13, SLC30A8, POLR2J4, CXCR5, WDR72, CNTNAP2, ZNF101, CRIPTO, PLA2G4D, SLC35D4, RP11-455G16.1, ZNF573, AC136289.1, RP11-302B13.1, PTPN7,
TRIM61, GNGT1, RP11-648O15.1, CCDC150, NPAP1P2, RP11-231P20.6, RP11-849H4.2, AC092933.4, FSD1, NLGN4Y, SHH, TYW5, ZFP1, GPR27, TTPAL, AC027612.3, ACSBG1, CCDC125, THAP6, MRS2, ZNF670-ZNF695, ZNF175, BCAS1, RP11-274B21.12, TFF1,
CHRNA3, CEP112, GRB14, CIART, RBMX, RP3-499B10.3, ABCC9, GCC2, SULT2A1, INTS8, ZNF114, RPH3A, AC074019.2, CRCP, GREB1, GABPB2, HOXC5, ZNF726, ZNF439, ASB3, DMBX1, VSIG1, E2F5, YIPF4, RAB36,
CRB3, RNF223, ANXA2R, TRAPPC2, TBX2, TRUB2, XXBAC-BCX105G6.12, TBXA2R, KCNH6, ACADSB, RNF32, LRCH3, NTPCR, ZNF540, FTH1P2, THNSL1, C10orf67, HOXB13, SSTR2, SMIM22, SULT2B1, GUSBP5, EPB41L4A, CFAP299, GTPBP10
